# cellular response to methionine

Organism: Saccharomyces cerevisiae S288C
Source: Gene Ontology annotations
Aspect: biological process
Evidence codes: IMP mutant phenotype

Any process that results in a change in state or activity of a cell (in terms of movement, secretion, enzyme production, gene expression, etc.) as a result of a methionine stimulus.

Genes annotated directly (1):
- CBF1 (Cbf1p): involved in, IMP PMID:7891681

Identifier: GO:0061431
Parent terms: is a cellular response to nutrient; is a cellular response to amino acid stimulus; is a cellular response to nitrogen compound; is a cellular response to oxygen-containing compound; is a response to methionine
